# transcription by RNA polymerase III (GO:0006383)

Organism: Danio rerio
Source: FishEnrichr library GO Biological Process GeneRIF Predicted zscore
Set type: genes predicted for the term from their co-expression with genes already linked to it

Genes (105):
- anln (anillin, actin binding protein)
- fbl (fibrillarin rRNA 2'-O-methyltransferase)
- slc25a25a (solute carrier family 25 member 25a)
- zar1 (zygote arrest 1)
- leg1.1 (liver-enriched gene 1, tandem duplicate 1)
- sae1 (SUMO1 activating enzyme subunit 1)
- selenoh (selenoprotein H)
- utp25 (UTP25 small subunit processor component)
- rarab (retinoic acid receptor, alpha b)
- kri1 (KRI1 homolog)
- nolc1 (nucleolar and coiled-body phosphoprotein 1)
- aspm (assembly factor for spindle microtubules)
- cdt1 (chromatin licensing and DNA replication factor 1)
- cenpw (centromere protein W)
- jmjd6 (jumonji domain containing 6, arginine demethylase and lysine hydroxylase)
- tnpo2a (transportin 2a)
- cdc14b (cell division cycle 14B)
- slc16a3b (solute carrier family 16 member 3b)
- bmb (brambleberry)
- dpy30 (dpy-30 histone methyltransferase complex regulatory subunit)
- cdk2 (cyclin dependent kinase 2)
- buc (bucky ball)
- ccnb2 (cyclin B2)
- smyd5 (SMYD family member 5)
- p2rx4a (purinergic receptor P2X, ligand-gated ion channel, 4a)
- racgap1 (Rac GTPase activating protein 1)
- pes1 (pescadillo ribosomal biogenesis factor 1)
- smn1 (survival of motor neuron 1, telomeric)
- caprin2 (caprin family member 2)
- tor1 (torsin family 1)
- gdf3 (growth differentiation factor 3)
- mid1ip1l (MID1 interacting protein 1, like)
- leg1.2 (liver-enriched gene 1, tandem duplicate 2)
- ccnb1 (cyclin B1)
- ruvbl1 (RuvB-like AAA ATPase 1)
- wnt8a (wingless-type MMTV integration site family, member 8a)
- plk1 (polo-like kinase 1 (Drosophila))
- bmp15 (bone morphogenetic protein 15)
- gdf9 (growth differentiation factor 9)
- dkc1 (dyskerin pseudouridine synthase 1)
- sass6 (SAS-6 centriolar assembly protein)
- aurka (aurora kinase A)
- prmt6 (protein arginine methyltransferase 6)
- ncapd2 (non-SMC condensin I complex, subunit D2)
- epcam (epithelial cell adhesion molecule)
- ddx39ab (DExD-box helicase 39Ab)
- sox11b (SRY-box transcription factor 11b)
- nxt2 (nuclear transport factor 2-like export factor 2)
- ajuba (ajuba LIM protein)
- cat (catalase)
- nucleolin (nucleolin multifunctional protein)
- pcna (proliferating cell nuclear antigen)
- prim1 (DNA primase subunit 1)
- aurkb (aurora kinase B)
- kif11 (kinesin family member 11)
- pak4 (p21 protein (Cdc42/Rac)-activated kinase 4)
- asz1 (ankyrin repeat, SAM and basic leucine zipper domain containing 1)
- ddx27 (DEAD-box helicase 27)
- dnmt1 (DNA methyltransferase 1)
- ssrp1a (structure specific recognition protein 1a)
- ruvbl2 (RuvB-like AAA ATPase 2)
- mkks (MKKS centrosomal shuttling protein)
- wdr36 (WD repeat domain 36)
- dtl (denticleless E3 ubiquitin protein ligase adapter)
- mylipa (myosin regulatory light chain interacting protein a)
- ror2 (receptor tyrosine kinase-like orphan receptor 2)
- nop10 (NOP10 ribonucleoprotein homolog (yeast))
- rac1a (Rac family small GTPase 1a)
- micall2b (mical-like 2b)
- ccne1 (cyclin E1)
- elavl2 (ELAV like RNA binding protein 2)
- foxa2 (forkhead box A2)
- esco2 (establishment of sister chromatid cohesion N-acetyltransferase 2)
- top2a (DNA topoisomerase II alpha)
- dhfr (dihydrofolate reductase)
- nusap1 (nucleolar and spindle associated protein 1)
- lmo7b (LIM domain 7b)
- micall2a (mical-like 2a)
- nup62l (nucleoporin 62 like)
- lnx2b (ligand of numb-protein X 2b)
- avd (avidin)
- hmmr (hyaluronan mediated motility receptor)
- eif4ebp3l (eukaryotic translation initiation factor 4E binding protein 3, like)
- gar1 (GAR1 ribonucleoprotein)
- ddx4 (DEAD-box helicase 4)
- wdr18 (WD repeat domain 18)
- mthfd1b (methylenetetrahydrofolate dehydrogenase (NADP+ dependent) 1b)
- ttk (ttk protein kinase)
- utp4 (UTP4 small subunit processome component)
- mespba (mesoderm posterior ba)
- sox19b (SRY-box transcription factor 19b)
- cnot8 (CCR4-NOT transcription complex, subunit 8)
- metap2b (methionyl aminopeptidase 2b)
- ctsba (cathepsin Ba)
- gspt1l (G1 to S phase transition 1, like)
- cyp11a1.1 (cytochrome P450 family 11 subfamily A member 1, tandem duplicate 1)
- hells (helicase, lymphoid specific)
- unga (uracil DNA glycosylase a)
- brca2 (BRCA2 DNA repair associated)
- ncaph (non-SMC condensin I complex, subunit H)
- cnp (2',3'-cyclic nucleotide 3' phosphodiesterase)
- ahctf1 (AT-hook containing transcription factor 1)
- cdh1 (cadherin 1, type 1, E-cadherin (epithelial))
- ippk (inositol-pentakisphosphate 2-kinase)
- snu13b (SNU13 homolog, small nuclear ribonucleoprotein b (U4/U6.U5))
